# AQR(WBbt:0003927)

Organism: Caenorhabditis elegans
Source: WormEnrichr library Anatomic Associations WormBase 2018
Set type: genes associated with an anatomical structure

Genes (27):
ani-1, cor-1, cst-1, cst-2, dkf-2, dyf-11, dyf-2, eat-4, egl-13, egl-2, F49H12.4, gcy-25, gcy-32, gcy-33, glb-5, gpa-8, lin-32, mig-13, ncx-5, npr-1, pdf-2, pdl-1, pig-1, snf-3, tax-2,
tmc-1, toe-2
